Organism: Mus musculus
Source: Mouse Genome Informatics, Mammalian Phenotype annotations of single-gene genotypes

Genes whose perturbation gives this phenotype (3):
- Scn1a (sodium channel, voltage-gated, type I, alpha): Scn1a<tm1Wac>/Scn1a<+> PMID:22914087
- Arhgap32 (Rho GTPase activating protein 32): Arhgap32<tm1Taki>/Arhgap32<tm1Taki> PMID:26979507
- Shank3 (SH3 and multiple ankyrin repeat domains 3): Shank3<tm2.1Bux>/Shank3<tm2.1Bux> PMID:30302388

Phenotype: abnormal habituation to a novel odor
anomaly in the process in which there is a progressive decline of behavioral response probability with an exposure to a novel odor
Identifier: MP:0011622
Synonyms: abnormal habituation to a novel odour
Parent terms: is a abnormal olfactory discrimination memory; is a abnormal response to novel odor; is a abnormal habituation
